Muir-Torre syndrome
Danio rerio, Alliance of Genome Resources disease annotations

A Lynch syndrome that is characterized by a propensity to develop cancers of the gastrointestinal tract, genitourinary tract, and skin that has material basis in mutations in DNA mismatch repair genes.

Identifier: DOID:0050465
Synonyms: CUTANEOUS SEBACEOUS NEOPLASMS AND KERATOACANTHOMAS, MULTIPLE, WITH GASTROINTESTINAL AND OTHER CARCINOMAS; MRTES; Muir-Torré syndrome
Parent terms: is a hereditary nonpolyposis colorectal cancer type 2; is a sebaceous gland neoplasm; is a Genetic Skin Diseases
Evidence codes: IEA electronic annotation

Associated genes (3):
- mlh1 (mutL homolog 1, colon cancer, nonpolyposis type 2 (E. coli)): implicated via orthology, IEA based on MLH1 (Hsa)
- fhit (fragile histidine triad diadenosine triphosphatase): implicated via orthology, IEA based on Fhit (Mmu)
- msh2 (mutS homolog 2 (E. coli)): implicated via orthology, IEA based on MSH2 (Hsa)
